# recurrent hypersomnia

Organism: Homo sapiens
Source: Harmonizome dataset DISEASES Text-mining Gene-Disease Association Evidence Scores
Set type: disease
Association: gene-disease associations from automated text-mining of biomedical literature
Measurement: association by text-mining

A sleep disorder that involves recurring bouts of excessive amounts of sleepiness. (Human Disease Ontology, DOID_8619)

Genes (12):
- HCRT (hypocretin neuropeptide precursor)
- RPS6KB2 (ribosomal protein S6 kinase B2)
- HLA-DQB1 (major histocompatibility complex, class II, DQ beta 1)
- HLA-DQB3 (major histocompatibility complex, class II, DQ beta 3)
- HLA-C (major histocompatibility complex, class I, C)
- RHCE (Rh blood group CcEe antigens)
- CORT (cortistatin)
- TPH1 (tryptophan hydroxylase 1)
- RHD (Rh blood group D antigen)
- IKBKG (inhibitor of nuclear factor kappa B kinase regulatory subunit gamma)
- TRH (thyrotropin releasing hormone)
- COMT (catechol-O-methyltransferase)
